Organism: Gallus gallus
Source: Gene Ontology annotations
Aspect: molecular function
Further genes annotated only to more specific terms: 839
Evidence codes: EXP inferred from experiment; IBA biological aspect of ancestor; IEA electronic annotation

Genes annotated directly (3):
- INCENPL (inner centromere protein antigens 135/155kDa-like): enables, IBA
- INCENP (inner centromere protein): enables, IBA
- PTK2 (protein tyrosine kinase 2): enables, EXP PMID:17574028

Genes annotated directly: enables, IEA (7):
- APLP2 (amyloid beta precursor like protein 2)
- APP (amyloid beta precursor protein)
- CA9 (carbonic anhydrase 9)
- CFLAR (CASP8 and FADD like apoptosis regulator)
- ITGB6 (integrin subunit beta 6)
- NEK7 (NIMA related kinase 7)
- TBC1D20 (TBC1 domain family member 20)

GO term: molecular function activator activity
A molecular function regulator that activates or increases the activity of its target via non-covalent binding that does not result in covalent modification to the target.
Identifier: GO:0140677
Parent terms: is a molecular function regulator activity
Child terms with annotated genes: ATPase activator activity (21); enzyme activator activity (435); signaling receptor activator activity (391); transcription regulator activator activity (7); transporter activator activity (14)
